cAMP catabolic process
Macaca mulatta, Gene Ontology annotations

The chemical reactions and pathways resulting in the breakdown of the nucleotide cAMP (cyclic AMP, adenosine 3',5'-cyclophosphate).

Identifier: GO:0006198
Synonyms: 3',5' cAMP catabolic process; 3',5' cAMP catabolism; 3',5'-cAMP catabolic process; 3',5'-cAMP catabolism; adenosine 3',5'-cyclophosphate catabolic process; adenosine 3',5'-cyclophosphate catabolism
Parent terms: is a purine ribonucleotide catabolic process; is a cyclic nucleotide catabolic process; is a cAMP metabolic process
Aspect: biological process
Evidence codes: IEA electronic annotation

Genes annotated directly: involved in, IEA (7):
AGGF1, PDE4A, PDE4B, PDE4C, PDE4D, PDE8A, PDE8B
